HP_DECREASED_SPECIFIC_ANTIBODY_RESPONSE_TO_PROTEIN_CONJUGATED_POLYSACCHARIDE_VACCINE
Homo sapiens, MSigDB 2026.2.Hs, Human Phenotype Ontology

Decreased specific antibody response to protein-conjugated polysaccharide vaccine. A reduced ability to synthesize postvaccination antibodies against protein-conjugated polysaccharides in vaccines, as measured by antibody titer determination following vaccination. [PMID:26018535]

Exact source: HP:0410302

Members (7):
ALG12, BTK, RAC2, RNF31, SASH3, SEC61A1, TOP2B
